Transcription factor: L3MBTL3 (L3MBTL histone methyl-lysine binding protein 3)
Species: Homo sapiens
Database: ChEA3 tissue library, other lower GI
Content: genes co-expressed with the factor in samples of this tissue

Co-expressed genes (300):
PABPC5, ZNF569, PRKRA, C21orf91, MOSMO, UBE2Q2, SLFN12, ANKRD18EP, CIBAR1, ZNF322, OSGEPL1, TAF1A, NBEAP3, PFN1P2, ABC14-864958H18.2, WDR89, RAB40A, RXYLT1, FXR1, DUXAP8, CTDSPL2, IFT70A, ZFP90, CREB1, L3HYPDH,
SPIN4, KLRA1P, MICU3, DPY19L4, DTWD1, RAB11FIP2, GRPEL2, NANP, ZNF140, TLCD4-RWDD3, ZNF214, CBLL1, BMS1P22, ZNF404, ORC3, HDX, ZNF137P, ERLEC1P1, ERCC8, TMEM167A, LL22NC03-80A10.6, RAB18, THNSL1, NIPSNAP3B, ZNF614,
RNF2, ZCCHC7, ZNF510, RAD50, OBI1, HNRNPA1L2, AASDHPPT, IFT70B, RAB28, ZBED5, C2orf69, PDE6C, TICAM2, GOPC, ERI1, ELOVL4, ZNF354C, TAS2R10, PIP4P2, CUL5, JRKL, MAP4K5, ZNF286A, GABPB1, ZNF260,
RP11-814E24.3, MFAP3, ZNF883, CCSAP, MTERF1, PTEN, ZFP69B, POT1, RP11-686D22.3, RP11-160C18.2, EPHA5, ZNF812P, ZNF781, BEND6, WRN, SYCP2, CATSPERE, ZKSCAN7, ZNF816, RP11-611L7.2, SNX16, FAM13B, YAP1, ZNF717, RP11-382D8.3,
EPM2AIP1, C18orf54, ROCK1, ZNF721, ZNF736, ZNF256, BRMS1L, HAUS6, ADO, MBLAC2, FAM120C, RP11-210N13.1, HOXA9, DHX29, SEPTIN14, ZNF300, G2E3, RBM48, ZNF727, B4GALT6, GPR135, ALG10B, MSANTD3-TMEFF1, ZNF627, EFCAB7,
FOXD4L5, DDIT4L, RP11-219A15.1, TTBK2, ZNF107, FPGT-TNNI3K, ZNF23, C5orf34, ALG1L2, ZNF730, ADCY10P1, PRTFDC1, MEX3B, ZNF254, CTD-2104P17.1, API5, FAM220A, LDHAL6FP, JKAMP, ALG10, SMAD5, QKI, FRS2, KRABD5, HLTF,
TIGD7, ZDHHC20, KATNAL1, ZNF816-ZNF321P, ZNF680, AACSP1, RUNX2, CEP85L, ZNF117, ZRANB2, PCNP, ZBED8, DONSON, ZNF718, ZBTB33, ZNF670, OR2C3, TEX21P, RP13-210D15.8, CBR4, NAP1L5, RASGRP1, SLC39A10, RAB6C, RMP64,
ERGIC2, HDHD2, BMI1, NHS, DCBLD2, GTF2A1, JADE3, GORAB, GPR137B, RP11-266K4.1, MAP9, HNRNPU, SIKE1, DPY19L2P1, KIAA1586, ZNF726, GABPA, CTD-2062F14.2, PABPC4L, PATE2, TBCE, RP11-271K11.5, SMARCA5, NAF1, SUV39H2,
BMS1P10, ZNF17, SPIN3, ZNF420, ALKBH8, DPY19L2P4, ZNF449, ZNF92, CTB-16J4.1, AC007000.10, RP11-724O16.1, CTD-2623N2.3, CHIC1, RANP4, DCUN1D4, AEBP2, TRIM23, TUBE1, ZNF84, NAP1L1, BBS10, LHX4, DNAJB14, NAA16, CDC27,
RP3-468K18.6, TMF1, RECQL, TMEM263, AC093616.4, ERVFRD-3, ZNF41, ATRX, PHF6, SPATA7, ZNF658, C3orf38, CNTNAP3P1, ZNF699, TIA1, SPATA31H1, ZNF286B, HYCC2, GLRB, ST6GAL2, TAF9B, ZNF184, GOLM2, SMARCA1, ZFP1,
ZDHHC17, CYP2G1P, CPEB1, SLC25A36, SMARCAD1, RP11-797H7.1, DSCC1, SCN2A, ZNF14, SYT16, ZBTB6, LRRC58, EDNRA, AC008914.1, RPRD1A, GNPDA2, RP11-526D8.11, SLC22A16, RP11-562I5.1, ZNF649, HDAC2, SOHLH2, TAS2R20, OSBPL8, CRYZP1,
WDR35, B3GALNT1, SCRN3, RBM7, ARL14EP, ZNF860, RP11-379B18.1, PGGT1B, RP5-1173I20.1, RBAK, RP11-167N4.4, RP11-64D22.1, UBE2FP3, UBLCP1, CCDC14, ANKRD6, CCNJ, ZNF595, GLIPR1L1, OXR1, GPRASP3, MTX3, ITPRIPL2, APLF, HTR1F
